# acetyl-CoA hydrolase activity

Organism: Gallus gallus
Source: Gene Ontology annotations
Aspect: molecular function
Evidence codes: IBA biological aspect of ancestor; IEA electronic annotation

Catalysis of the reaction: acetyl-CoA + H2O = acetate + CoA + H+.

Genes annotated directly (2):
- ACOT8 (acyl-CoA thioesterase 8): enables, IEA
- ACOT12 (acyl-CoA thioesterase 12): enables, IEA; IBA

Identifier: GO:0003986
Parent terms: is a acyl-CoA hydrolase activity
